Organism: Dictyostelium discoideum
Source: Gene Ontology annotations
Aspect: biological process
Evidence codes: IBA biological aspect of ancestor

Genes annotated directly (3):
- DDB_G0273139 (hypothetical protein): involved in, IBA
- DDB_G0273611 (hypothetical protein): involved in, IBA
- rad50 (DNA recombination/repair protein): involved in, IBA

Further genes annotated to more specific terms (6):
DDB_G0278701 DDB_G0293984 DDB_G0268216 msh5 hop2 DDB_G0291894

GO term: chromosome organization involved in meiotic cell cycle
A process of chromosome organization that is involved in a meiotic cell cycle.
Identifier: GO:0070192
Synonyms: chromosome organisation involved in meiosis; meiotic chromosome organization
Parent terms: is a chromosome organization; is a meiotic cell cycle process
Child terms with annotated genes: homologous chromosome pairing at meiosis (3); meiotic chromosome condensation (3)
